Organism: Homo sapiens
Source: DisGeNET, all sources
Class: Mental or Behavioral Dysfunction

Score 0.1 to 0.3 (9):
GRN, MAPT, PSEN1, VCP, SQSTM1, CHMP2B, TREM2, TMEM106B, C9orf72

Disease: Abulia
UMLS: C0919974
